# long-chain fatty acyl-CoA dehydrogenase activity

Organism: Macaca mulatta
Source: Gene Ontology annotations
Aspect: molecular function
Evidence codes: IEA electronic annotation

Catalysis of the reaction: a long-chain 2,3-saturated fatty acyl-CoA + H+ + oxidized [electron-transfer flavoprotein] = a long-chain (2E)-enoyl-CoA + reduced [electron-transfer flavoprotein]. A long-chain fatty acid has an aliphatic tail containing 13 to 22 carbons.

Genes annotated directly: enables, IEA (4):
- ACAD11 (acyl-CoA dehydrogenase family member 11)
- ACAD9 (acyl-CoA dehydrogenase family member 9)
- ACADL (acyl-CoA dehydrogenase long chain)
- ACADVL (acyl-CoA dehydrogenase very long chain)

Identifier: GO:0004466
Synonyms: long-chain-acyl-CoA dehydrogenase activity
Parent terms: is a acyl-CoA dehydrogenase activity
